Organism: Homo sapiens
Source: Harmonizome dataset HMDB Metabolites of Enzymes
Set type: metabolite
Association: protein-metabolite associations by manual literature curation
Measurement: association by literature curation

Genes (34):
- APOA1 (apolipoprotein A1)
- APOA4 (apolipoprotein A4)
- APOA5 (apolipoprotein A5)
- APOB (apolipoprotein B)
- APOC3 (apolipoprotein C3)
- APOE (apolipoprotein E)
- CD36 (CD36 molecule (CD36 blood group))
- CEL (carboxyl ester lipase)
- CES1 (carboxylesterase 1)
- CETP (cholesteryl ester transfer protein)
- CPT1A (carnitine palmitoyltransferase 1A)
- CPT1B (carnitine palmitoyltransferase 1B)
- CPT2 (carnitine palmitoyltransferase 2)
- DGAT1 (diacylglycerol O-acyltransferase 1)
- DGAT2 (diacylglycerol O-acyltransferase 2)
- LIPA (lipase A, lysosomal acid type)
- LIPC (lipase C, hepatic type)
- LIPE (lipase E, hormone sensitive type)
- LIPF (lipase F, gastric type)
- LIPG (lipase G, endothelial type)
- LPL (lipoprotein lipase)
- MGLL (monoglyceride lipase)
- MOGAT1 (monoacylglycerol O-acyltransferase 1)
- MOGAT2 (monoacylglycerol O-acyltransferase 2)
- MOGAT3 (monoacylglycerol O-acyltransferase 3)
- MTTP (microsomal triglyceride transfer protein)
- P4HB (prolyl 4-hydroxylase subunit beta)
- PLB1 (phospholipase B1)
- PNLIP (pancreatic lipase)
- PNLIPRP1 (pancreatic lipase related protein 1)
- PNLIPRP2 (pancreatic lipase related protein 2 (gene/pseudogene))
- PNPLA3 (patatin like domain 3, 1-acylglycerol-3-phosphate O-acyltransferase)
- PNPLA4 (patatin like domain 4, phospholipase and triacylglycerol lipase)
- SLC27A1 (solute carrier family 27 member 1)

Gene list: TG(20:2n6/18:1(9Z)/22:2(13Z,16Z))
Link: http://www.hmdb.ca/metabolites/HMDB53397
